ZNF135 (zinc finger protein 135)
Homo sapiens, ChEA3 tissue library, upper GI

Content: genes co-expressed with the factor in samples of this tissue

Co-expressed genes (300):
BRINP1, GPR88, RP11-123M21.2, AC098614.1, GCK, RP11-680H20.1, GSTA9P, ZNF534, AOX2P, CDC20P1, SNRPCP9, CHRD, XXBAC-B476C20.10, AC009961.2, RPL7AP71, C8orf58, RP4-641G12.3, RPL23AP43, ZNF485, RP11-529K1.3, TMCO6, RP11-544A12.5, ABCB8, RAD17, NAGA,
LMF1, HIBCH, RPS7P4, RPSAP73, FAM174A, PLEKHG7, WDR83, CLEC4A, RP11-589M4.4, ACSBG2, ZEB2P1, PCDHB2, RP11-252I14.1, TBX18, PRSS50, RP11-428P16.3, NSA2, RP4-595K12.2, WFIKKN1, DDX10P1, RPL21P44, LRCH2, CDKN2C, CALCB, C8orf34,
SNX29P1, INTS7, TRAPPC2L, RABEPK, ZNF329, RP3-340B19.2, RPL3P8, PLAC9, PGRMC2, AMPD2, RP11-365F18.3, CDH4, DPY19L4, TNRC6A, RP11-365O16.5, GS1-541M1.2, RP11-293G6__B.8, AC063976.7, RPS3AP33, RPS18P6, AFG3L2P1, CST8, RPL23AP12, AC018463.4, ENOPH1,
PLPPR1, ZNRF2P1, ACER1, RP11-9D8.1, AC062022.1, GPX1P2, ETV6, EIF5AP2, RPL5P15, HS3ST5, COMMD2, RFPL2, PDE1B, ZGRF1, RPL7P18, IKZF5, HSP90AB6P, ZHX1-C8orf76, AADAT, PHF14, TIMM9P2, CHIAP2, PP2D1, ADD3, GEMIN2,
RP11-403P14.1, ZSWIM4, ZNF285, NKRF, MAU2, GRAP2, SHISA3, RP11-163G10.2, SMC6, RP11-309P22.1, SLC45A1, EDIL3, LRRC66, MRPS31, RP11-188I24.1, HMGB1P11, MEF2A, WDR97, DNAJB5, MYRFL, PTGFR, CHCHD5, GS1-124K5.2, BMS1P10, KLF11,
CTD-2301A4.3, C4orf46, HLA-DQB2, SSBP2, TMSB4XP2, ZNF772, PIGZ, GRIN3B, MEP1B, UFM1, RTP1, RFTN2, RPL31P57, TREX2, RP11-401L13.4, CTHRC1, RPL37P2, SOSTDC1, ENTPD2, CXCR5, CTA-253N17.1, RP11-576C12.1, CLEC4M, RASGEF1C, FOXF1,
RP3-423B22.5, TBX6, UBXN11, HMGB1P35, MSANTD1, UFC1, AL691477.1, SLC51B, DCAF17, AC254952.1, CTDP1, DHX29, RAD51D, TMEM205, DUXAP7, RPSAP18, MAP3K1, B3GNT8, RP11-34P1.2, DMXL2, CH17-13I23.1, ARL6, MPC1, SULF1, STRN4,
AC092610.12, LECT2, CPEB3, TUSC2, GFRA2, ANKZF1, ZNF235, ARL5C, ZNF724, RP11-793K1.1, EBF4, CLK3, AC243734.1, ELP3, EPS15, VPS50, OXA1L, AC009133.22, AC090286.2, LDB2, PPP1CC, OLFML3, SEMA6A, HDAC1P2, FBXO44,
RPL23AP24, RPL23AP16, BMS1P9, EMSY, CDH23, CTD-2574D22.6, RPS15A, COL21A1, RCL1, ST8SIA5, BMS1P15, RP11-8J23.1, MXD4, RP11-372E1.1, WASF3, LRRC18, FAM86B2, XAGE5, APOM, PSMA5, SERTAD2, PCDH18, CTD-2349B8.1, FOXH1, TRPC6,
TEKT2, RPL7AP30, RPS27AP2, PGF, ATF7IP2, NAALADL1, MMP16, OR11A1, RPL35P4, MYO3B, CCDC141, GLO1, HACD4, AC073052.1, TIMM13, RPL27AP, RP11-8L18.2, RTBDN, FOXP3, LOC102724560, RP11-18B3.2, IFI35, RPL23AP41, CCNJ, OGG1,
RGPD4, HNRNPA3P11, IL9R, PRDM10, ATP6V1D, ZNF782, CABP1, MORN5, LURAP1, ZNF610, AC240274.1, DPAGT1, CD48, ENPP2, WDR64, ZNF385D, NCOA5, IRS4, RP11-526D8.11, MPDZ, RP11-193E15.4, GPRASP1, KRT10, OGFOD3, MDK,
LHX5, MXRA5, FAM228A, PALM, STRA6, ELN, HSPD1P6, ZRSR2, CHI3L1, PGGHG, SLC16A5, CPAMD8, TIMP2, C1QTNF3, MTUS2, LRRC25, MAPRE2, RBM7, TVP23C, NAP1L5, BCRP3, IMPA2, LRRC4B, RFTN1, MTCP1
